Organism: Homo sapiens
Source: Rat Genome Database disease ontology annotations
Evidence codes: IAGP association of genotype and phenotype; ISS sequence or structural similarity

Genes annotated directly (1):
- ARL2BP (ARF like GTPase 2 binding protein): IAGP from ClinVar; IAGP from OMIM; IAGP from ClinVar PMID:17576681; 5 more

Disease: retinitis pigmentosa with or without situs inversus
A retinitis pigmentosa that has material basis in mutation in the ARL2BP gene on chromosome 16q13.
Identifier: DOID:0110419
Synonyms: ARL2BP-RELATED CONDITION; retinitis pigmentosa 82; retinitis pigmentosa 82 with or without situs inversus; RP82
Parent terms: is a autosomal recessive disease; is a retinitis pigmentosa
